Organism: Canis lupus familiaris
Source: Gene Ontology annotations
Aspect: biological process
Evidence codes: IEA electronic annotation

Genes annotated directly (2):
- DDX5 (DEAD-box helicase 5): involved in, IEA
- EREG (epiregulin): involved in, IEA

Further genes annotated to more specific terms (23):
- ATF2
- ATF4
- C5AR1 (complement C5a receptor 1)
- FOXE3 (forkhead box E3)
- HLTF
- MED1 (mediator complex subunit 1)
- NCBP1 (nuclear cap binding protein subunit 1)
- NCOA1 (nuclear receptor coactivator 1)
- NFKBIZ (NFKB inhibitor zeta)
- POLR2A (RNA polymerase II subunit A)
- RARA (retinoic acid receptor alpha)
- TAF10 (TATA-box binding protein associated factor 10)
- TAF11 (TATA-box binding protein associated factor 11)
- TAF3 (TATA-box binding protein associated factor 3)
- TAF4 (TATA-box binding protein associated factor 4)
- TAF4B (TATA-box binding protein associated factor 4b)
- TAF5 (TATA-box binding protein associated factor 5)
- TAF6 (TATA-box binding protein associated factor 6)
- TAF7 (TATA-box binding protein associated factor 7)
- TAF8 (TATA-box binding protein associated factor 8)
- TBP (TATA-box binding protein)
- TFCP2
- VDR (vitamin D receptor)

GO term: mRNA transcription
The cellular synthesis of messenger RNA (mRNA) from a DNA template.
Identifier: GO:0009299
Synonyms: cellular mRNA transcription
Parent terms: is a DNA-templated transcription; is a mRNA metabolic process
Child terms with annotated genes: mRNA transcription by RNA polymerase II (23)
